phosphatidylcholine flippase activity
Saccharomyces cerevisiae S288C, Gene Ontology annotations

Catalysis of the movement of phosphatidylcholine from the exoplasmic to the cytosolic leaflet of a membrane, using energy from the hydrolysis of ATP.

Identifier: GO:0140345
Synonyms: phosphatidylcholine flippase activity (exoplasmic to cytosolic leaflet)
Parent terms: is a phosphatidylcholine intramembrane carrier activity; is a glycerophospholipid flippase activity
Aspect: molecular function
Evidence codes: IDA direct assay; IGI genetic interaction; IMP mutant phenotype

Genes annotated directly (4):
- DNF1 (aminophospholipid-translocating P4-type ATPase DNF1): enables, IGI with DNF2 PMID:12631737; IDA PMID:22791719; IMP PMID:27432949
- DNF3 (aminophospholipid-translocating P4-type ATPase DNF3): enables, IGI with DRS2 PMID:16452632; IMP PMID:16452632
- DRS2 (aminophospholipid-translocating P4-type ATPase DRS2): enables, IGI with DNF3 PMID:16452632
- LEM3 (Lem3p): contributes to, IMP PMID:12133835
